Organism: Bos taurus
Source: Gene Ontology annotations
Aspect: biological process
Evidence codes: IEA electronic annotation

Genes annotated directly (1):
- SENP6 (SUMO specific peptidase 6): involved in, IEA

Further genes annotated to more specific terms (99):
A0A3Q1MC38, A0A3Q1MS79, A0AAF6Z7L1, ABRAXAS2, ATXN3, BAP1, BRCC3, COPS2, COPS3, COPS4, COPS6, COPS7A, COPS7B, COPS8, CYLD, G3BP1, GPS1, HINT1, JOSD1, JOSD2, LOC112446467, LOC782385, LOC790134, MINDY3, MINDY4,
MINDY4B, OTUB1, OTUB2, OTUD1, OTUD4, OTUD5, OTUD6A, OTUD7A, OTUD7B, OTULIN, SENP1, SENP2, SENP3, SENP7, SHMT2, SPATA2, STAMBP, STAMBPL1, TNFAIP3, TOR1A, UCHL3, UCHL5, USP1, USP10, USP11,
USP12, USP13, USP14, USP15, USP16, USP18, USP19, USP2, USP20, USP21, USP22, USP24, USP25, USP26, USP27X, USP28, USP3, USP30, USP31, USP32, USP33, USP34, USP35, USP36, USP37,
USP38, USP39, USP4, USP40, USP42, USP43, USP44, USP45, USP46, USP47, USP48, USP49, USP5, USP50, USP53, USP54, USP7, USP8, USP9X, USP9Y, USPL1, YOD1, ZC3H12A, ZRANB1

GO term: protein modification by small protein removal
A protein modification process in which one or more covalently attached groups of a small protein, such as ubiquitin or a ubiquitin-like protein, are removed from a target protein.
Identifier: GO:0070646
Parent terms: is a protein modification by small protein conjugation or removal
Child terms with annotated genes: protein deneddylation (11); protein deubiquitination (82); protein desumoylation (7)
